PLK2 (Homo sapiens): relations recorded in MSigDB transcription factor motif sets

PLK2 has its expression controlled by E4F1; LEF1; PAX3; SP1.